# Baraitser-Winter syndrome 2

Organism: Xenopus tropicalis
Source: Alliance of Genome Resources disease annotations
Evidence codes: IEA electronic annotation

A Baraitser-Winter syndrome that has material basis in heterozygous mutation in the ACTG1 gene on chromosome 17q25.

Associated genes (1):
- actg1 (actin gamma 1): implicated via orthology, IEA based on ACTG1 (Hsa)

Identifier: DOID:0081113
Synonyms: BRWS2
Parent terms: is a autosomal dominant disease; is a Baraitser-Winter syndrome
